Organism: Homo sapiens
Source: Enrichr library Rare Diseases AutoRIF ARCHS4 Predictions
Set type: genes associated with a disease
Resource: https://amp.pharm.mssm.edu/geneshot/

Genes (200):
ACVR2B, NCAPD2, HNRNPUL1, SERPINA5, SZT2, RP11-93I21.2, ASS1P12, SRRT, ATAD2, RACGAP1, SRGAP2, FOXM1, RP11-804H8.5, ARID4B, SUPT6H, TBX2, CIT, RCC2, KHSRP, UBA2, GSE1, TLX2, SMC4, TRRAP, CTPS2,
DDX12P, SMC1A, WDR62, CRABP2, PRRC2B, HTT, NSD1, TKTL1, SNX25, HYCC2, LARP1, TONSL, FANCA, CPSF7, FAM222A, PRPF8, MDN1, PHOX2B, MAGEB3, KIF7, KPNB1, SNRNP200, NUP153, ILF3, MCM4,
DICER1, DBH, PCNT, EFCAB7, MCM3AP, INTS1, FAM163A, EXO1, SFPQ, ALG10B, RP3-401D24.1, IQCK, MOV10, SPAG5, EIF3B, RP11-22B23.1, HAND2, E2F1, KIAA1549L, ARHGAP19, MCM2, RIGI, UBR5, POLR2A, SF3B3,
DIPK1B, ASAP1, TCF3, TMPO, POLR1A, MATR3, NCAPG2, KNTC1, DDX11, FANCC, NOL3, HEATR1, HNRNPL, CCDC14, PTBP1, BCOR, LMNB2, MKI67, IQGAP3, BICD2, DHX37, FUS, PPP4R2, GCN1, HERC2,
HOXD9, AP002962.1, SPG7, RGS5, HNRNPU, GJD4, GTF3C1, CEP192, RP11-606M12.1, NSD2, SAMD4A, TMEM26, CAD, FBXW8, KIF26A, FANCI, EEF2, TOMM70, NPLOC4, PRKDC, GATA4, CNOT1, URB1, ALYREF, AC006116.14,
TOPBP1, PRRC2A, UBR4, TPR, RP11-113D6.10, XPO1, MYBL2, ZBTB40, BCLAF1, TASOR2, CHD4, SMG1, BRD2, PHOX2A, ADAR, NCAPD3, ASXL1, PPWD1, SSRP1, RBM15, DHX9, BAZ1B, LMNB1, KDM5C, MDC1,
MAZ, KIFC1, INHA, HCFC1, HUWE1, ESPL1, RP5-862P8.2, MTA2, NUP205, CKAP5, RP11-347C12.1, RP11-844P9.2, KBTBD7, EIF4G1, BIRC6, NUP188, SRCAP, AMHR2, REV3L, SLC6A2, KCNAB3, RANBP2, ZNF695, BRWD1, DDX23,
USP48, ZNF322, MCM7, TFAP2C, WNK1, EP400, KDM3B, MTOR, OR6R2P, INCENP, FAM120B, RNF215, NEMP1, SKA2, FGF23, ANKRD13C, INSYN2A, EAF1, HS6ST3, CYP26B1, TICRR, PDCD11, TRIM28, CDK2, NUP210

Set: Cataract microphthalmia and nystagmus
